Organism: Rattus norvegicus
Source: Alliance of Genome Resources disease annotations
Evidence codes: IEA electronic annotation

Associated genes (6):
- Arg1 (arginase 1): marker via orthology, IEA based on ARG1 (Hsa)
- Ass1 (argininosuccinate synthase 1): implicated via orthology, IEA based on ASS1 (Hsa); IEA based on Ass1 (Mmu), ass1 (Dre)
- Slc25a12 (solute carrier family 25 member 12): implicated via orthology, IEA based on AGC1 (Sce)
- Slc25a13 (solute carrier family 25 member 13): implicated via orthology, IEA based on AGC1 (Sce), Slc25a13 (Mmu)
- Slc25a15 (solute carrier family 25 member 15): implicated via orthology, IEA based on SLC25A15 (Hsa)
- Slc25a18 (solute carrier family 25 member 18): implicated via orthology, IEA based on AGC1 (Sce)

Disease: citrullinemia
An inherited urea cycle disorder that involves the accumulation of ammonia and other toxic substances in the blood.
Identifier: DOID:9273
Synonyms: argininosuccinic acid synthase deficiency disease; argininosuccinic acid synthetase deficiency; Argininosuccinic Acid Synthetase Deficiency, Complete; Argininosuccinic Acid Synthetase Deficiency Disease; argininosuccinic acid synthetase deficiency disease, partial; argininosuccinic acid synthetase deficiency, partial
Parent terms: is a urea cycle disorder
Child terms with annotated genes: classic citrullinemia (1); Citrullinemia Type 2 (2)
